# PMC4149353-pone.0102909.s007.xlsx-Cortex PD DOWN-Unnamed 1

Organism: Homo sapiens
Source: Enrichr library Rummagene signatures
Set type: gene sets mined from supplementary tables of open-access papers
Resource: https://rummagene.com/

Labelled down (215):
MRTFB, H3-3A, ETS1, EPOR, FZD4, ATF4, CTSG, ACAN, CREB1, CD28, TIMP2, PRKCE, S1PR3, TBX5, KPNB1, CDH3, MAP3K3, CEBPB, CDK6, STAT5B, MAPK3, GNAI1, TCF7L2, LEF1, FOSB,
CXCR4, MAPK10, GATA2, OLIG2, MAD1L1, STAT1, IRAK1, CYCS, ITGAV, GNA12, FN1, BMP4, MAD2L1, MAPK9, NDC80, MIF, SORT1, MRTFA, ETV2, FOS, CNTF, TP53, TWIST1, ACTB, RARA,
PAX3, GNAZ, SNAP23, JUND, COL2A1, CSNK2A1, FGFR2, IL13, ONECUT1, FZD3, ATF2, FURIN, EDNRA, ITGB4, HHEX, BMP2, AR, CDKN2A, EDN1, HES5, PPP3CB, CSNK2A3, TLE1, KAT2A, HIF1A,
GRB2, SOX10, BMP7, GSK3A, PPP3CA, H3-5, NOTCH2, REL, HNF1A, MPL, STAT5A, RBPJ, NOS3, GNAI2, NFYA, CFL2, MMP7, ITGA5, JUN, HSF1, GNAS, CD86, ELOB, C3, STAT3,
JUNB, TCF7L1, BMPR1B, HLA-DRA, FZD6, GNG2, SMAD3, ZEB2, ELOC, XBP1, SOX17, KCNMA1, SOX9, PPARA, COL3A1, NFE2L2, FOSL2, MED15, IRF1, ZEB1, OSM, GAPDH, SRF, RELA, SMAD5,
MMP2, TBP, PTCH1, HGF, E2F1, GNAQ, MMP8, GNAO1, STAT6, SP1, COL1A1, CEBPD, EGR1, SPHK1, ACTG1, SPI1, CFL1, NKX2-1, ADRA1A, CEBPA, FOSL1, MMP9, NFYB, SREBF1, NFATC1,
IL13RA2, ITGB1, IRF8, CASP3, FZD7, PPP3CC, PLG, MMP14, NFKB1, ATF3, SMAD4, RUNX2, RPS6KA1, LMNB1, MMP13, MYH2, NR3C1, NFKB2, HNF1B, ITGA4, SREBF2, EPAS1, PPARG, MAPK13, MAFG,
HNF4A, CSF2, MMP10, MAPT, GNAI3, EGFR, NKX2-5, MMP1, ELK1, CD63, MECOM, TP63, MAPK8, ARHGEF1, RXRA, FOXC2, TLN1, CAV1, GNA13, PRKCA, NFATC2, MMP3, ELN, FOXO3, BAD,
ACVR2B, ELANE, CTNNB1, GNB1, CRK, ITGB3, POU2F1, WASL, CAPN2, CRKL, BMPR1A, NCOR2, MAPK1, GNA11, ARNT

Study: PMC4149353
